# ubiquitin-dependent protein catabolic process via the multivesicular body sorting pathway

Organism: Sus scrofa
Source: Gene Ontology annotations
Aspect: biological process
Evidence codes: IBA biological aspect of ancestor; IEA electronic annotation

The chemical reactions and pathways resulting in the breakdown of a protein or peptide covalently tagged with ubiquitin, via the multivesicular body (MVB) sorting pathway; ubiquitin-tagged proteins are sorted into MVBs, and delivered to a lysosome/vacuole for degradation.

Genes annotated directly (2):
- UBAP1 (ubiquitin associated protein 1): involved in, IEA; IBA
- UBAP1L (ubiquitin associated protein 1 like): involved in, IEA; IBA

Genes annotated directly: involved in, IBA (6):
- VPS37A (VPS37A subunit of ESCRT-I)
- VPS37B (VPS37B subunit of ESCRT-I)
- VPS37C (VPS37C subunit of ESCRT-I)
- VPS37D (VPS37D subunit of ESCRT-I)
- VPS4A (vacuolar protein sorting 4 homolog A)
- VPS4B (vacuolar protein sorting 4 homolog B)

Genes annotated directly: involved in, IEA (11):
- CHMP1A (charged multivesicular body protein 1A)
- CHMP2A (charged multivesicular body protein 2A)
- CHMP2B (charged multivesicular body protein 2B)
- CHMP4A (charged multivesicular body protein 4A)
- CHMP5 (charged multivesicular body protein 5)
- CHMP6 (charged multivesicular body protein 6)
- NEDD4 (NEDD4 E3 ubiquitin protein ligase)
- PLAA (phospholipase A2 activating protein)
- PTPN23 (protein tyrosine phosphatase non-receptor type 23)
- RNF115 (ring finger protein 115)
- VPS28 (VPS28 subunit of ESCRT-I)

Further genes annotated to more specific terms (4):
- VPS36 (vacuolar protein sorting 36 homolog)
- SNF8 (SNF8 subunit of ESCRT-II)
- VPS25 (vacuolar protein sorting 25 homolog)
- STAM (signal transducing adaptor molecule)

Identifier: GO:0043162
Synonyms: ubiquitin-dependent protein breakdown via the multivesicular body pathway; ubiquitin-dependent protein catabolic process via the MVB pathway; ubiquitin-dependent protein catabolism via the MVB pathway; ubiquitin-dependent protein degradation via the multivesicular body pathway
Parent terms: is a ubiquitin-dependent protein catabolic process
Child terms with annotated genes: protein transport to vacuole involved in ubiquitin-dependent protein catabolic process via the multivesicular body sorting pathway (6)
